# myo-inositol:proton symporter activity

Organism: Caenorhabditis elegans
Source: Gene Ontology annotations
Aspect: molecular function
Evidence codes: IBA biological aspect of ancestor; ISS sequence or structural similarity

Enables the transfer of a solute or solutes from one side of a membrane to the other according to the reaction: myo-inositol(out) + H+(out) = myo-inositol(in) + H+(in).

Genes annotated directly (3):
- hmit-1.2 (Proton myo-inositol cotransporter hmit-1.2): enables, ISS; IBA
- hmit-1.1 (Proton myo-inositol cotransporter hmit-1.1): enables, ISS; IBA
- hmit-1.3 (Proton myo-inositol cotransporter hmit-1.3): enables, ISS; IBA

Identifier: GO:0005366
Synonyms: myo-inositol:hydrogen symporter activity
Parent terms: is a myo-inositol transmembrane transporter activity; is a solute:proton symporter activity
